Disease: hearing loss, autosomal recessive 108
Species: Homo sapiens
Database: GenCC gene-disease validity submissions
Identifier: MONDO:0033200

Genes (1):
- ROR1 (ROR family WNT receptor 1): limited (autosomal recessive, Ambry Genetics); limited (unknown, Labcorp Genetics (formerly Invitae)) PMID:27162350; moderate (autosomal recessive, PanelApp Australia) PMID:27162350
